serotonergic synapse
Rattus norvegicus, Gene Ontology annotations

A synapse that uses serotonin as a neurotransmitter.

Identifier: GO:0099154
Parent terms: is a synapse
Aspect: cellular component
Evidence codes: IDA direct assay; ISO sequence orthology

Genes annotated directly (3):
- Htr1b (5-hydroxytryptamine receptor 1B): is active in, ISO
- Slc10a4 (solute carrier family 10, member 4): is active in, ISO
- Slc6a4 (solute carrier family 6 member 4): is active in, IDA (part of striatum) PMID:10460242
